Phenotype: increased amino acid betaine level
Species: Mus musculus
Database: Mouse Genome Informatics, Mammalian Phenotype annotations of single-gene genotypes
Description: greater than the normal amount of the amino acid-derived zwitterion in which the ammonium nitrogen carries methyl substituents and bears no hydrogen atoms
Identifier: MP:0021133
Synonyms: elevated amino-acid betaine level
Parent terms: is a abnormal amino acid betaine level
Child terms with annotated genes: increased circulating carnitine level (11)

Genes whose perturbation gives this phenotype (1):
- Bhmt (betaine-homocysteine methyltransferase): Bhmt<tm1.2Zei>/Bhmt<tm1.2Zei> PMID:21878621

Further genes annotated to more specific terms (11):
Acadl, Acadm, Acadvl, Hadha, Mmut, Nadk2, Ndufs4, Slc25a32, Slc43a2, Slc52a3, Sucla2
